Organism: Arabidopsis thaliana
Source: UniBind robust binding sites (part 1 of 3)
Method: ChIP-seq peaks with a well-placed motif match, within 1000 bases of a transcription start site

Genes with a site, most supported first (5934):
NGA3, PPa1, AT1G03997, AT1G01080, AT1G01130, CIPK9, MIR165a, RABA3, AT1G01210, AT1G01240, AT1G01260, AT1G01300, AT1G01305, AT1G01390, UGT72B3, AT1G01490, AT1G01540, BPS1, PIP1C, AT1G01630, PUB54, PRD3, ATAF1, AT1G04043, KEA1,
AT1G01830, AT1G01840, AT1G01880, AT1G01890, SBTI1.1, AT1G01990, GAE2, SEC1A, AT1G02080, RA-5, AT1G04087, AT1G02180, AT1G02190, CER1, NAC003, AT1G02270, AT1G02290, AT1G02300, AT1G02305, AT1G04097, AT1G04103, MAN1, AT1G02320, AT1G02350, AT1G02420,
NLA, AT1G02890, AT1G03030, FAF2, AT1G04173, BSU1, AT1G03520, AT1G03610, AT1G03740, AT1G03982, AT1G03990, AT1G04040, SUVR1, AT1G04140, TPR3, AT1G04200, KCS2, AXR3, AT1G04253, AT1G04320, AT1G04360, CRY2, AT1G04430, AT1G04445, AT1G04490,
TPR4, AT1G04540, AT1G04283, AT1G04650, PKT4, AT1G04790, AT1G04800, AT1G04810, AT1G04830, AT1G04327, AT1G04333, AT1G05087, AT1G05136, AT1G04337, emb2394, AT1G05240, ZIP5, AT1G05340, AT1G05380, AT1G05410, OFP12, chr31, NTMC2T2.1, UGT75B1, 5PTASE13,
AT1G05650, AT1G05660, AT1G05870, AT1G05950, AT1G06000, AT1G06010, AT1G06070, SKIP16, AT1G06120, GLX2-4, AT1G06135, MYB13, GSK1, AT1G06475, PMD2, AT1G06590, AT1G06610, AT1G06620, AT1G04507, AT1G04513, PLA-I{gamma}1, AT1G06840, AT1G07040, AT1G07050, AT1G07100,
AT1G07210, NPC1, UGT71C5, AT1G07485, RTFL3, AT1G07520, AT1G04597, APK1A, AT1G07590, MT1A, AT1G07650, AT1G07760, AT1G07820, AT1G07830, LBD1, AT1G07901, AT1G07902, GATA11, TPST, AT1G08035, AT1G08180, VPS41, AXS2, AT1G08230, AT1G08240,
TIL1, AT1G08270, AT1G08280, PSAO, AT1G08390, CRT3, HDA08, FATB, AT1G04657, AT1G08610, PKDM7D, AT1G08800, AT1G08910, AT1G04673, PGSIP5, AT1G09160, AT1G09230, AT1G09310, GolS3, AT1G04697, AT1G09390, AT1G09470, AT1G09480, AT1G09490, AT1G09500,
PIF3, AT1G09750, AT1G09812, XBCP3, SUT4, AT1G10090, AT1G04763, AT1G10110, AT1G10140, WLIM1, MPK1, AT1G10225, SK18, AT1G04783, GLP7, AT1G10650, ACLA-1, AT1G10682, AT1G10717, AT1G10720, AT1G10740, AT1G04823, TIF3H1, AT1G10850, AT1G10900,
MLO4, AT1G11010, AT1G11020, AT1G11120, AT1G11175, AT1G11210, MLO2, AT1G11380, AT1G04847, AT1G11410, GLX1, AT1G04913, AT1G11880, SEC22, AT1G11960, AT1G11970, ELP, RFL1, AT1G12310, AT1G12380, AT1G12390, AT1G12411, ARK3, AT1G12530, PEPKR1,
PP2-A12, UGE1, SCRM2, RSH2, AT1G12960, PIRL3, CYP71B2, CYP71B28, CYP71B29, ACA.l, LINC2, AOC4, AT1G05013, AT1G13448, LAG13, PSK1, AT1G13640, AT1G05027, AFP2, QUL1, VIK, AT1G14010, AT1G14020, AT1G14040, AT1G05053,
AT1G14170, AT1G14185, AT1G14210, AT1G14240, SBH2, IQD28, UBC1, AT59, AT1G14430, AT1G05093, AT1G14460, AT1G14470, PER4, AT1G14580, AT1G05097, AT1G05113, NHX8, AT1G14670, PAP3, TTA1, AT1G14780, MAP70-4, NUP155, NUDT18, AT1G05127,
AT1G05133, AT1G14960, AT1G14990, scpl50, QSOX1, AT1G15030, AT1G15060, LPP2, AT1G15090, ABCG35, MBD10, AT1G15350, AT1G15400, AT1G15420, AT1G15430, ATNTT2, AT1G15530, AT1G15540, GA3OX1, AT1G15640, AT1G05177, AT1G05207, LHCB6, AT1G15825, AT1G15830,
CCR1, MGT2, AT1G16020, AT1G16100, WAKL6, WAKL4, AT1G16170, AT1G16180, OCT3, AT1G05237, AT1G16515, AT1G05247, AT1G16630, AT1G16635, AT1G16670, UP6, AT1G16740, AT1G16750, AT1G16850, AT1G16860, AT1G17080, UBC34, AT1G17285, AT1G17310, AT1G17330,
UBP1B, HAB2, AT1G17630, ATB BETA, VPS46.1, AT1G05317, AT1G05323, PEPR2, E12A11, ATMPK8, AT1G18160, RABA6b, HIK, AT1G18390, AT1G18460, AT1G18470, AT1G18550, AT1G18560, MYB51, PSP, IBS1, NRP2, AT1G18820, AT1G18830, MIF3,
AT1G18990, AT1G19000, AT1G05483, AT1G05487, AT1G19230, PARVUS, AT1G19330, AT1G19340, AT1G19430, KCS4, AT1G19450, AT1G19490, AT1G19530, DHAR1, GAMMA CA1, CLH1, AT1G19680, AT1G05507, BEL10, APS2, AT1G19930, AT1G19960, AT1G20040, HYD1, AT1G20100,
AT1G20110, AT1G20170, AT1G20180, EXPA11, AT1G20310, COR47, CAT3, ASG5, AT1G05563, AT1G20691, HMGB2, IGMT1, IGMT2, WAK2, GLTP2, AT1G21380, AT1G05663, AT1G05667, U6atac2, emb2170, AT1G21395, AT1G21400, SKP2A, AT1G21470, AT1G21520,
AT1G21590, AT1G05683, AT1G21660, AT1G21670, AT1G21680, AT1G21730, PIP5K1, TGA3, AT1G22110, AT1G22250, AT1G05737, PAPP2C, UGT85A2, UGT85A5, UGT85A1, MYB3, A/N-InvD, AT1G22660, RABG3B, AT1G22882, AT1G22930, HIPP22, AT1G23030, AT1G23050, AT1G23052,
MDP40, AT1G05813, CSLA03, ARF1, AT1G23970, AT1G23985, AT1G05843, AT1G23980, MLP423, AT1G24160, SEP3, AT1G05937, AT1G25230, AT1G05953, TLP10, AT1G05967, KCS5, AT1G25500, SOG1, PERK10, AT1G26190, UGD1, AT1G26620, AT1G26790, AT1G26795,
AT1G26800, AT1G06037, KDR, AT1G27008, AT1G27020, AT1G27030, AT1G27120, AT1G06043, GSTU13, AT1G06057, AT1G27290, NTF2A, HK3, AT1G27330, LCR, AT1G27350, SPL10, NPGR1, IRX9-L, AT1G27670, ATCSA-1, MAP65-8, AT1G27921, LTPG1, DPL1,
ABCB14, BBX13, GH3.17, AT1G06127, FIP1, ATJ1, AT1G28240, AT1G28280, AT1G28375, HSL1, SRD2, AT1G28570, AT1G28580, AT1G28590, AT1G28610, AT1G28660, NUDX15, AT1G29000, AT1G06197, AT1G06203, AT1G29025, AT1G29060, AT1G29120, AT1G29160, AT1G29195,
CIPK18, AT1G29240, WRKY65, COR314-TM2, AT1G29430, AT1G29435, AT1G29500, AT1G29670, CARB, MNS3, nMAT1, NUDX25, PDH-E1 BETA, AT1G30130, AT1G30170, AT1G30190, CIPK23, AT1G30280, AT1G30320, ARF6, AT1G30350, AT1G06347, UGT78D1, AT1G30630, AT1G30640,
AT1G30690, AT1G06403, AT1G31040, AT1G31130, AT1G31150, AT1G06413, AT1G31300, AT1G06433, AT1G31410, FEI1, ROPGEF14, AT1G31760, AFH14, PUT1, PUT2, BRX, AT1G06473, AT1G06483, PRK, AT1G32127, AT1G32172, AT1G32190, RCD1, MIR5654, MIR400,
AT1G32583, MYC2, AT1G32928, AT1G32930, AT1G33055, AT1G33250, AT1G33415, AT1G33420, AT1G33470, ADR1, AT1G33590, MES14, AT1G06717, OHP2, AT1G34200, AT1G06753, STOP1, AT1G34420, AT1G34630, GRF11, AT1G34770, APRL4, AT1G34844, AT1G06867, U1.14p,
U4.10, AT1G35560, AT1G35614, AT1G06913, AT1G35617, PUM10, MIR5024, ALDH3H1, PUP11, AT1G44895, AT1G45010, AT1G45015, AT1G45207, RD21A, AT1G07323, WPP2, AT1G48040, CIPK17, AT1G48280, AT1G48490, AT1G48540, AT1G07503, TBL7, AT1G48953, WNK7,
AT1G49200, ACT8, LACS2, AT1G49450, AT1G49500, AT1G49560, AT1G49590, CXE5, FUT12, AT1G07583, ABF1, AT1G49850, AT1G49900, BUB3.2, AT1G50290, THFS, AT1G07653, AT1G50570, AT1G50590, AT1G50630, AT1G50659, AT1G50660, bHLH115, FBH3, AT1G51350,
Y14, AT1G51550, AT1G51570, AT1G51580, 4CL1, AT1G51805, IAA18, AT1G52000, ATHB-15, RABG3d, PERK15, AT1G52540, AT1G52618, AT1G52710, AT1G52720, AT1G52750, AT1G52780, IAA6, AT1G52905, PAP5, AT1G53040, AT1G53070, SPA4, AT1G53180, AT1G53210,
AT1G53220, TCP3, DJ1B, AT1G53282, AT1G53290, PPC1, AT1G53340, AT1G53380, AT1G53400, AT1G53430, AT1G53460, MUM4, AT1G53560, GLY3, AT1G53690, PAE1, GLIP5, UBP1A, AT1G54120, ATG12A, NAC020, AT1G54410, AT1G54420, XRN4, AT1G54500,
NEK1, AT1G54520, AT1G07977, AT1G54670, AT1G54680, AT1G54920, AT1G55152, AT1G55160, AT1G08037, PLDEPSILON, PRA7, AT1G55260, AT1G55270, DEK1, AT1G55450, AT1G55460, AT1G55530, AT1G55680, CSLE1, AT1G55917, SERAT2;1, AT1G56020, AT1G56040, AT1G56045, AT1G56145,
AT1G56150, AT1G56230, SVB, AT1G56660, AT1G56700, AT1G56720, AT1G57600, AT1G57980, PUP18, CAT2, ATP-PRT1, TCP8, AT1G58110, MSL3, EMB1674, HEMA1, RXW8, AT1G58602, AT1G59710, AT1G59865, PEN3, AT1G59910, AT1G08297, TPS10, PANK1,
AT1G60630, CB5LP, AT1G60670, TBL2, NIK3, MEE9, AT1G60900, AT1G61050, AT1G61100, EDA16, SC3, U12, AT1G61280, AT1G61670, AT1G61750, AT1G61770, AT1G61795, BGLU45, AT1G61840, AT1G61900, AT1G62370, AT1G62420, AT1G62510, AT1G08533, NOGC1,
AT1G62660, AT1G62760, AT1G08563, ASP4, AT1G08573, CuAO1, AT1G62870, AT1G62880, NRS/ER, AT1G63010, TRM12, YDA, AT1G63720, AT1G63740, AT1G63750, AT1G64050, RLM1, DAA1, AT1G64120, AT1G64130, VHA-E3, AT1G64210, TOM7-2, UBC28, AT1G64330,
GH9C2, AT1G64405, RHD1, AT1G64460, ENODL8, MGL, BDG1, AT1G64760, PnsB2, AT1G64850, SIGA, AT1G65010, AT1G65180, AT1G08753, NPQ7, GTB1, GLC, AT1G65820, AT1G65830, AT1G65845, AT1G65850, AAE12, AT1G65920, GAD2, AT1G65985,
CMPG1, AT1G66190, GSR2, ATX1, BGLU22, AT1G08833, RGL1, CAM4, AT1G66450, MIR163, AT1G66760, AT1G66820, ZFP6, AT1G08887, LINC1, AT1G67310, AT1G67325, AT1G67330, AT1G67420, AT1G67480, REV3, AT1G67570, AT1G67750, CLE8, AT1G67780,
AT1G67785, AT1G67792, AT1G67910, POD1, FKF1, AT1G68160, AT1G68230, AT1G08983, AT1G68350, AT1G68410, AT1G68420, AT1G68440, BBX14, TKPR2, CRF10, AT1G68568, PSRP3/1, AT1G68600, AT1G68620, AT1G68710, TADA, NUDX1, AT1G68770, CLE12, AT1G68820,
WIT2, AT1G68920, AT1G09033, AT1G09037, AT1G69130, AFP1, RPK1, AT1G69290, AT1G69300, AGO7, AT1G09057, AT1G69450, NAP, EXPA1, AT1G69570, ZFHD1, AT1G09073, SBH1, AT1G69710, WRKY36, AT1G09123, AT1G69900, AT1G70000, AT1G09133, AT1G70050,
SNL4, AT1G70100, AT1G70160, AT1G70200, AT1G70250, AT1G09163, SPDS2, SRO3, PERK13, AT1G70550, AT1G70600, ABCB26, MMZ2, TIFY7, AT1G70740, AT1G70790, MLP43, CLE17, AT1G70900, AT1G70990, AT1G09217, AT1G71020, MYBL2, HIPP20, AT1G71080,
AT1G71090, AT1G71110, U5.12, AT1G71360, PAB5, AT1G71828, SERK1, AT1G71866, SUC5, AT1G71910, AT1G72010, AT1G72130, AT1G72230, AT1G72250, AT1G72420, AT1G72480, AT1G72510, ELF4-L2, AT1G09337, AT1G72720, AT1G72760, HAB1, AT1G72790, AT1G72810, NF-YA3,
AT1G09343, AT1G72920, AT1G09353, AT1G72940, AT1G09363, AT1G73020, VPS46.2, AT1G73200, AT1G73210, AT1G09377, AT1G73400, AT1G73460, NUDT21, AT1G73550, AT1G09393, AT1G09397, LCR65, RABA6a, AT1G73655, AT1G73660, TRM4, AT1G74370, XXT5, AT1G09447, MYB95,
NRP1, AT1G74570, AT1G74580, AT1G09493, MIF1, IQD31, TRZ1, QKY, AT1G09513, AT1G74730, AT1G74790, AT1G74830, AT1G74940, ARC3, LPAT4, AT1G09533, AT1G75163, AT1G75166, ERDL6, AT1G75230, BLH3, AT1G75460, AVA-P4, TUB1, sks18,
AT1G75800, AT1G75900, AT1G75945, SKP1, AT1G75970, AT1G76220, AT1G76350, AT1G76380, PUB43, HMG1, SOB3, CP12-3, AT1G76570, AT1G09633, AT1G76590, AT1G76660, AT1G76670, IGMT5, AT1G76810, AT1G76820, GT2, AT1G76920, AT1G76955, AT1G76960, SKP2B,
AT1G77290, EFS, AT1G77330, BGAL16, AT1G77420, AT1G77480, TAPX, AT1G77500, PDIL1-2, AT1G77580, LACS9, LAX3, AT1G77790, AT1G77800, AT1G09767, TGA7, AST56, AT1G77992, SULTR1;2, AT1G78030, AT1G09773, AT1G78040, AT1G78140, AT1G78150, AT1G78170,
AT1G09787, MIR775, AT1G09793, AT1G78230, UGT85A4, AT1G78280, AT1G09803, GRF2, GSTU19, RIP4, AT1G78460, AT1G78480, CYP708A3, AT1G78560, RHM1, LZF1, GGH3, GGH2, BEH4, AT1G78790, AT1G78820, AT1G78830, AT1G78880, AT1G78890, LUP1,
AT1G79060, AT1G79090, AT1G79100, AT1G79130, AT1G79150, AT1G79160, ECT8, NUA, AT1G79290, AT1G79300, MC7, MC4, CYP79C1, RGLG4, OCT5, AT1G09867, AT1G09873, AT1G09877, AT1G09883, GAPCP-1, AT1G79540, AT1G79570, SYP52, AT1G79630, AT1G09897,
RAD23B, AT1G79660, AT1G09903, RFO1, AT1G09913, AT1G79720, AT1G09923, SGB1, GL2, ROPGEF12, AT1G79870, BAC2, AT1G79910, AT1G09937, AT1G79970, AT1G79980, AT1G79985, APT2, TMM, CBSX4, BRCC36A, DGR1, AT1G80280, AT1G80290, MOT2,
AT1G80315, GA3OX2, AT1G09967, AT1G09973, ATXRCC1, AT1G09977, AT1G80520, AT1G80780, AT1G80850, MGT1, AT1G80910, J8, AT1G09997, AT1G80970, RHA2B, PAP1, AT2G01260, QSOX2, AT2G01300, AT2G01310, At17.1, AT2G01410, AT2G03995, AT2G01480, PAHX,
AT2G01540, AT2G04015, PUX2, PDLP6, AT2G01680, AT2G01820, ATMAP65-6, SGR5, GAD4, AT2G02060, LCR69, AT2G02160, PSKR1, PP2-B10, AT2G02370, LOV1, AT2G02600, AT2G02700, PLPB, AT2G02720, APK2B, AT2G04335, AT2G04355, ARPN, PKS1,
AT2G02960, RNS1, AT2G03020, MIR398a, PAP9, AT2G03470, QUL2, AT2G03550, SPR1, AT2G04545, AT2G04570, AT2G04680, AT2G04690, AT2G05160, AT2G05220, AT2G05310, GRP3S, GRP-3, ACO3, AT2G05786, AT2G05790, AT2G05812, VPS2.1, PLA2-ALPHA, AT2G05075,
AT2G07180, MIR396a, CRCK3, AT2G13665, AT2G14045, AT2G14080, AT2G14520, AGP9, AT2G06365, AT2G15320, AT2G15580, OTP51, MEE14, AT2G15950, AT2G15960, COR413-PM1, AT2G16190, BLH7, AT2G06635, AT2G16790, AT2G16800, AT2G16900, UBC23, NAC036, LYM2,
AT2G17150, AT2G17160, CPK6, AT2G06835, AT2G06855, AT2G06865, AT2G17300, AT2G17340, NTRA, AT2G06945, AT2G06955, AT2G07005, AT2G17590, AT2G17760, ERD7, AT2G17880, AT2G07025, bZIP2, PPa2, AT2G18240, AT2G18310, AT2G18320, HB24, AT2G18630, AT2G18670,
DGK3, AT2G18735, AT2G18740, AT2G18750, PHYB, AT2G18940, HPT1, AT2G19130, AT2G19572, AT2G19582, KEA4, AT2G07245, NDL3, AT2G19650, PRF1, SNF7.2, HXK2, AT2G20080, AT2G20100, AT2G07265, AT2G20210, AT2G20230, RIN13, AT2G20515, FLA6,
RPN1A, PIA1, AT2G20635, AT2G20670, MAN2, EPF1, AT2G20940, AT2G20950, pEARLI4, MCM10, SYTA, AT2G21185, AT2G21210, AT2G21230, AT2G21235, BPC4, AT2G21340, XK-1, VHA-A2, AT2G07425, AT2G21570, RD2, AT2G21640, AT2G07445, AT2G21820,
AT2G21830, AT2G21840, RAB7A, PROPEP6, AT2G07525, AT2G07535, MIPS2, AT2G22241, AT2G22280, RABH1d, CYP79B3, AT2G22420, AT2G22426, AGP2, AT2G07605, AT2G07615, MIR779, SVP, AT2G22650, AT2G22660, MIR405a, IAA8, AT2G22795, GRF1, AT2G22880,
AT2G22890, AT2G22905, NAGS1, SCPL12, AT2G22930, AT2G22960, SCPL11, SCPL9, AT2G23060, AT2G23118, CYP96A1, AT2G23300, DEAR3, ICK1, AT2G23755, BLH4, LYK4, AT2G23780, TET8, CNGC6, AT2G23985, AT2G24040, HHP3, AT2G07975, AT2G07985,
AT2G24230, AT2G07995, AT2G24240, AT2G24280, AT2G24285, AT2G24290, AT2G08005, AT2G08010, AT2G24330, AT2G24560, ATCSLC08, AT2G24860, GPX1, CYP82F1, AT2G25210, MYB100, AT2G25260, AT2G25450, AT2G25482, EBF1, AT2G25520, AT2G25590, DBP1, AT2G25625, AT2G26100,
ftsh4, HSFA2, AT2G26160, CYP711A1, PEX10, AT2G26355, AT2G26360, AT2G26370, HO2, RPN13, AT2G26600, KCS11, AT2G26690, AT2G26692, BAS1, AT2G08175, AT2G08180, AT2G26780, AT2G26800, BASS2, ABCG32, CIPK3, AT2G27080, PAP12, NTL8,
AT2G27310, AT2G27360, AT2G27420, AT2G27500, AT2G27520, AT2G27830, AT2G28060, AT2G28120, AT2G28130, AT2G28310, AT2G28320, AT2G28390, AT2G28400, BGAL8, AT2G28660, GSTU6, AT2G29500, AT2G29510, TUB7, ENOC, AT2G29620, AT2G29628, THIC, AT2G29654, AT2G29670,
AT2G29679, CDC6, PH1, OTP81, AT2G29970, NDA2, AT2G30020, AT2G08360, AT2G30100, UGT87A2, AT2G30150, WRKY25, AT2G30362, SIP4, AT2G30430, AT2G30460, NET4B, RPT2, AT2G30550, AT2G30560, WRKY21, AT2G30700, AT2G30740, AT2G30810, AT2G30840,
AT2G30850, AT2G30925, AT2G30930, AT2G30984, AT2G30985, AT2G30990, AT2G31018, ORP1A, AT2G31040, AT2G31050, TCP10, AT2G31130, MYB14, AT2G08435, AT2G31560, RABA5d, AT2G31730, AT2G31740, AT2G31800, AT2G31810, AT2G31820, TEJ, SOBIR1, AT2G08500, LCR75,
GSL03, AT2G32140, AT2G32150, GLR3.5, AT2G32450, AT2G08525, ARASP, AT2G32520, CSLB04, AT2G32795, AP4.3A, AT2G32970, ATP3, RLP26, PKT3, AT2G33170, XID, AT2G33250, AT2G33255, AT2G33320, AT2G33360, RD20, AT2G33400, NAC041, AT2G33490,
BBX12, AT2G08630, EMB3113, AT2G33830, ETT, AT2G34010, TBL37, AT2G34110, AT2G34080, AT2G34123, AT2G34150, AT2G34325, AT2G34350, CYP710A1, AT2G34580, AT2G34585, AT2G34610, AT2G34620, GPS1, AIR9, ACD11, AT2G34730, FAH1, ATL9, TO1,
AT2G35140, AT2G08710, AT2G35170, AT2G08735, AT2G35637, CSLA07, AT2G35760, AT2G35810, AT2G35850, AT2G08775, AT2G35880, AT2G35910, AT2G35920, AT2G35970, EMB3114, TIM44-2, AT2G36090, ABI5, ZPR4, AT2G36320, AT2G08790, SBE2.1, AT2G36410, AT2G36440, AT2G36570,
AT2G36580, AT2G36670, AT2G36780, AT2G36792, AT2G36810, AT2G36815, XTH32, RAX2, MEMB11, AT2G36930, TRFL8, AT2G08850, AT2G37140, ABCI16, AT2G08870, AT2G37435, UMAMIT13, AT2G37470, AT2G37480, AT2G37520, AT2G37530, SLT1, AT2G37580, EXP3, AT2G37650,
FHY1, AT2G37700, AT2G08900, AT2G08905, AT2G08910, AT2G38000, AT2G38010, AT2G08925, AT2G38255, FAC1, MIR390a, AT2G38410, AT2G38420, LTP2, ANNAT4, AT2G38800, AT2G38970, AT2G09005, AT2G39170, CCR2, PLP6, SNZ, AT2G09025, AT2G39260, AT2G39270,
JAL22, AT2G39390, AT2G39400, TRM18, AT2G09050, ABCB6, UMAMIT14, AT2G39630, AT2G39750, BPM3, P5CS1, MIR393a, WLIM2a, AT2G39920, ISA1, PXN, AT2G39975, AT2G40070, TBL28, AT2G40250, AT2G09140, AT2G40270, AT2G40430, ASG8, KT2,
AT2G40640, AT2G40800, AT2G40820, CAMBP25, AT2G41050, AT2G41060, AT2G41160, AT2G41178, SIB2, GLU2, AT2G41250, SSL2, AT2G09250, AT2G41312, AT2G09260, AT2G09265, AT2G41400, AT2G41475, SFGH, GPDHC1, AT2G41550, ACA4, AT2G41640, AT2G09295, AT2G41710,
AT2G41760, AT2G09315, OXS2, AT2G41980, AT2G41990, AT2G42140, AT2G42150, SPL9, AT2G09355, AT2G09360, AT2G42320, AT2G42365, AT2G42425, LBD16, AT2G42480, AT2G42485, AT2G42490, RLP29, PDF1, MPK20, AT2G42955, AT2G42970, AT2G42975, AT2G42990, NAC042,
PIF4, ATPMEPCRD, AT2G43150, AT2G09425, AT2G43160, AT2G43320, INT1, AT2G43340, GLX2-1, AT2G43440, AT2G43800, UGT74F2, AT2G43880, HOL1, AT2G44220, AT2G44300, AT2G44310, PEN2, GH9B12, AT2G44581, DL1D, AT2G09535, AT2G44660, AT2G44770, AT2G44820,
AT2G09585, AT2G09590, AT2G44920, AT2G45040, ATG8E, RAD51C, LBD18, AT2G09620, AT2G09625, AT2G09635, DHDPS2, AT2G45460, AT2G45600, AT2G45720, AT2G45730, PEX11D, AT2G45780, PMM, PLIM2a, AT2G45810, BAM7, ROPGEF4, SK20, AT2G09675, ATI1,
AT2G45990, UBC6, AT2G46040, AT2G46050, AT2G46060, AT2G46100, AT2G46150, ABIL1, AT2G46250, SPA1, AT2G46360, CNGC3, CNGC12, AT2G46490, PI4K GAMMA 4, AT2G09725, AT2G09730, AT2G46535, AT2G46550, AT2G09735, AT2G46600, AT2G46640, ROPGAP3, NST1, AT2G46780,
ZAT, AT2G46810, PSI-P, POL, AT2G09765, PTI1-4, LACS1, WRKY23, AT2G47360, AT2G47480, AT2G47485, AT2G09915, AT2G09945, MHX, GSTF8, AT2G47790, ABCC4, AT2G47820, AT2G47830, Tic20-II, AT2G47844, DEG2, AT2G48000, RKF3, AT2G48030,
AT2G48060, RPH1, KIN10, HYP1, AT3G01190, AT3G01202, AT3G01310, AT3G00995, VMA10, AT3G01400, AT3G01490, PPT2, AT3G01560, RGLG1, AT3G01690, AT3G01750, AT3G01760, AT3G01850, AT3G01860, CYP94B2, AT3G01095, TMAC2, AT3G02160, RGP1, AT3G01105,
COL2, AT3G02390, ICME-LIKE2, AT3G02450, AT3G02460, SAMDC, AT3G02500, STE1, TRXF1, AT3G02740, AT3G02750, AT3G02880, GASA5, AT3G02890, AT3G02910, RPA32B, AT3G02930, AT3G03000, CSLD3, AT3G03170, AT3G03230, AT3G03270, AT3G03272, AT3G03280, AT3G03460,
AT3G03550, SAUR29, AT3G03826, AT3G03870, AT3G03940, ECT1, AT3G04000, NAC047, APY1, SIP1A, AT3G01395, GLR1.1, GAPC1, AT3G04130, AT3G04140, emb2458, AT3G04350, SUVR4, AT3G04560, AHL19, AT3G04860, CYSD1, AT3G01545, AT3G05000, Cand2,
AT3G01555, AT3G01565, NHX2, RBK2, AT3G05150, AT3G05270, AT3G05350, RLP30, RLP31, ALY2, AT3G05390, AT3G05400, AT3G05525, AT3G01655, TOPP9, RPL18, AT3G01665, AT3G01675, RLP32, RLP33, AT3G05670, U1.7, AT3G05675, NF-YA2, AT3G05700,
SYP43, AIF1, AT3G05830, AT3G05835, ATSK12, AT3G05932, AT3G05935, AT3G05936, AT3G01805, AT3G05980, TSC10A, AT3G06090, LUL4, AT3G06150, AT3G06160, MEE32, AGP27, TLP9, PDK, SFR2, RWA2, PAPS3, AT3G01885, AT3G06770, AT3G06778,
SGT, AT3G07025, PAP15, AT3G07310, AT3G07320, CSLC6, AT3G07400, AT3G07460, AT3G07570, COL9, AT3G07790, AT3G07870, AT3G02055, SCN1, AT3G07940, iPGAM2, AT3G08600, AT3G08650, AT3G08670, AT3G08680, AT3G08930, AT3G09000, AT3G09010, AT3G09020, OPS,
PYK10, AT3G02165, ORP3B, MT2A, AT3G09620, MCM8, AT3G09670, IQD1, AT3G09760, AT3G09960, AT3G10015, AT3G10020, AT3G10040, AT3G10090, AT3G10195, AT3G10260, AT3G10290, AT3G10300, PUM4, SDP6, NAC052, AT3G10530, APEM9, ASD1, MIR158a,
AT3G10760, AT3G10815, AT3G10820, AT3G10880, AT3G10900, AT3G10980, AT3G11320, PIRL9, MYB65, AT3G11530, NHL2, AT3G11780, AT3G11800, SYP121, AT3G11825, AT3G11880, AT3G12345, AT3G12350, ITN1, ARP5, AT3G12385, AT3G12390, AT3G12620, SAP5, AT3G12833,
AT3G12835, AT3G12910, AT3G02625, AT3G12965, AT3G13040, NiaP, AT3G02655, ECT5, AT3G13120, AT3G13130, DDI1, AT3G13240, AT3G13275, AT3G13277, PA200, AT3G13335, WIP3, AT3G13430, DIN4, AT3G13480, AGP12, FUS9, AT3G13650, AT3G13672, LDL2

Transcription factor: ATHB-5 (homeobox protein 5)
